# response to food

Organism: Gallus gallus
Source: Gene Ontology annotations
Aspect: biological process
Evidence codes: IEA electronic annotation

Any process that results in a change in state or activity of a cell or an organism (in terms of movement, secretion, enzyme production, gene expression, etc.) as a result of a food stimulus; food is anything which, when taken into the body, serves to nourish or build up the tissues or to supply body heat.

Genes annotated directly (1):
- A0A8V0ZSH6: involved in, IEA

Further genes annotated to more specific terms (1):
TRPA1

Identifier: GO:0032094
Parent terms: is a response to nutrient levels; is a response to chemical
Child terms with annotated genes: cellular response to food (1)
